Organism: Homo sapiens
Source: DisGeNET, all sources
Class: Disease or Syndrome

Score 0.3 or more (5):
- APOE (apolipoprotein E)
- CXCL9 (C-X-C motif chemokine ligand 9)
- TNFRSF11B (TNF receptor superfamily member 11b)
- CLEC11A (C-type lectin domain containing 11A)
- SPP1 (secreted phosphoprotein 1)

Score below 0.1, mostly text-mined (10):
IL6, CDKN2A, CDS1, CHI3L1, ACE, IL10, IL18, MMP7, NOS3, CCL5

Disease: Internal Carotid Artery Stenosis
UMLS: C0340569
